Gene list: metanephric ascending thin limb development
Species: Homo sapiens
Database: Harmonizome dataset GO Biological Process Annotations 2023
Description: The process whose specific outcome is the progression of a metanephric ascending thin limb over time, from its formation to the mature structure. The metanephric ascending thin limb is a segment of a nephron tubule in the metanephros lying in the inner medulla that is permeable to ions but not to water and has a simple epithelium; active transepithelial solute transport is absent. (Gene Ontology, GO_0072218)
Link: http://amigo.geneontology.org/amigo/term/GO_0072218
Set type: biological process
Association: gene-biological process associations from curated gene annotations
Measurement: association by literature curation

Genes (3):
- POU3F3 (POU class 3 homeobox 3)
- PKD2 (polycystin 2, transient receptor potential cation channel)
- PKD1 (polycystin 1, transient receptor potential channel interacting)
